Gaucher's disease type I
Danio rerio, Alliance of Genome Resources disease annotations

A Gaucher's disease characterized by absence of primary central nervous system involvement that has material basis homozygous or compound heterozygous mutation in the GBA1 gene on chromosome 1q22.

Identifier: DOID:0110957
Synonyms: Gaucher's disease, type 1; Gaucher disease, noncerebral juvenile; Gaucher disease, non neuronopathic form; Gaucher disease type 1; Gaucher disease, type I; GD1
Parent terms: is a Gaucher's disease
Evidence codes: IEA electronic annotation

Associated genes (1):
- gba1 (glucosylceramidase beta 1): implicated via orthology, IEA based on GBA1 (Hsa), Gba1 (Mmu)
